Organism: Rattus norvegicus
Source: Gene Ontology annotations
Aspect: biological process
Evidence codes: IDA direct assay; IEA electronic annotation; IMP mutant phenotype; ISO sequence orthology; ISS sequence or structural similarity

Genes annotated directly (6):
- Notch1 (notch receptor 1): involved in, IEA; ISO
- Olfm2 (olfactomedin 2): involved in, ISS; IEA; ISO
- Pias1 (protein inhibitor of activated STAT, 1): involved in, IMP PMID:16135793
- Smarcd3 (SWI/SNF related BAF chromatin remodeling complex subunit D3): involved in, IDA PMID:23110084
- Tgfb1 (transforming growth factor, beta 1): acts upstream of or within, IDA PMID:8616889
- Tshz3 (teashirt zinc finger homeobox 3): acts upstream of or within, ISO

Genes annotated directly: involved in, ISO (5):
- Mir34a (microRNA 34a)
- Myocd (myocardin)
- Notch2 (notch receptor 2)
- Notch4 (notch receptor 4)
- Sirt1 (sirtuin 1)

Further genes annotated to more specific terms (15):
Cth, Efemp2, Eng, Gper1, Kit, Mir125b1, Mir125b2, Mir140, Mir145, Mir18a, Mir21, Mir322, Mir322-2, Shh, Sod2

GO term: positive regulation of smooth muscle cell differentiation
Any process that activates or increases the frequency, rate or extent of smooth muscle cell differentiation.
Identifier: GO:0051152
Synonyms: up regulation of smooth muscle cell differentiation; up-regulation of smooth muscle cell differentiation; upregulation of smooth muscle cell differentiation
Parent terms: is a positive regulation of muscle cell differentiation; is a regulation of smooth muscle cell differentiation
Regulates: positively regulates smooth muscle cell differentiation
Child terms with annotated genes: positive regulation of vascular associated smooth muscle cell differentiation (14); positive regulation of ureter smooth muscle cell differentiation (1); positive regulation of kidney smooth muscle cell differentiation (1)
